Organism: Candida albicans SC5314
Source: Gene Ontology annotations
Aspect: biological process
Evidence codes: IBA biological aspect of ancestor; IEA electronic annotation

Genes annotated directly (3):
- RKI1 (ribose-5-phosphate isomerase): acts upstream of or within, IEA | involved in, IBA
- TAL1 (sedoheptulose-7-phosphate:D-glyceraldehyde-3-phosphate transaldolase): involved in, IBA
- CAALFM_C700150WA (ribulose-phosphate 3-epimerase): involved in, IBA

GO term: pentose-phosphate shunt, non-oxidative branch
The branch of the pentose-phosphate shunt which does not involve oxidation reactions. It comprises a series of sugar phosphate interconversions, starting with ribulose 5-P and producing fructose 6-P and glyceraldehyde 3-P.
Identifier: GO:0009052
Synonyms: pentose phosphate pathway, non-oxidative branch; pentose phosphate shunt, non-oxidative branch; pentose-phosphate pathway, non-oxidative branch
Parent terms: is a generation of precursor metabolites and energy; is a glyceraldehyde-3-phosphate metabolic process; part of pentose-phosphate shunt
